response to 3-methylcholanthrene
Mus musculus, Gene Ontology annotations

Any process that results in a change in state or activity of a cell or an organism (in terms of movement, secretion, enzyme production, gene expression, etc.) as a result of a 3-methylcholanthrene stimulus.

Identifier: GO:1904681
Parent terms: is a response to polycyclic arene
Child terms with annotated genes: cellular response to 3-methylcholanthrene (1)
Aspect: biological process
Evidence codes: IEA electronic annotation

Genes annotated directly (2):
- Cyp1a1 (cytochrome P450, family 1, subfamily a, polypeptide 1): involved in, IEA
- Nppa (natriuretic peptide type A): involved in, IEA

Further genes annotated to more specific terms (1):
- Ahr (aryl-hydrocarbon receptor)
